mesoderm
Homo sapiens, Harmonizome dataset GeneRIF Biological Term Annotations

Middle of the three germ layers, gives rise to the musculoskeletal, blood, vascular and urinogenital systems, to connective tissue (including that of dermis) and contributes to some glands. (BRENDA Tissue and Enzyme Source Ontology, BTO_0000839)

Set type: biological term
Association: gene-biological term associations from literature-supported statements describing functions of genes
Measurement: association by literature curation

Genes (23):
CTNNB1, CXCR4, DLL1, EDNRB, FGF8, FOXD3, GATA4, INHBA, MESD, MTHFR, MTOR, MTRR, NKX2-5, NPPA, POU5F1, RNASE3, SENP1, TBX18, TBX5, TBX6, TMEM88, WNT11, WNT3A
